Organism: Rattus norvegicus
Source: Alliance of Genome Resources disease annotations
Evidence codes: IEA electronic annotation

Associated genes (1):
- Gfm2 (GTP dependent ribosome recycling factor mitochondrial 2): implicated via orthology, IEA based on GFM2 (Hsa)

Disease: combined oxidative phosphorylation deficiency 39
A combined oxidative phosphorylation deficiency that has material basis in homozygous or compound heterozygous mutation in the GFM2 gene on chromosome 5q13.3.
Identifier: DOID:0111475
Synonyms: COXPD39; GFM2-RELATED CONDITION
Parent terms: is a autosomal recessive disease; is a combined oxidative phosphorylation deficiency
